Organism: Mus musculus
Source: MSigDB 2026.2.Mm, GO biological process

Members (10):
Slc19a2, Slc19a3, Slc22a1, Slc22a2, Slc25a19, Slc35f3, Slc44a4, Slc47a1, Slc47a2, Slco5a1

Set: GOBP_THIAMINE_TRANSPORT
thiamine transport
Exact source: GO:0015888
